Organism: Rattus norvegicus
Source: Gene Ontology annotations
Aspect: molecular function
Evidence codes: IEA electronic annotation; ISO sequence orthology; ISS sequence or structural similarity

Genes annotated directly (1):
- Gars1 (glycyl-tRNA synthetase 1): enables, ISS; IEA; ISO

GO term: ATP:ATP adenylyltransferase activity
Catalysis of the reaction: 2 ATP + H+ = diphosphate + P(1),P(4)-bis(5'-adenosyl)tetraphosphate.
Identifier: GO:0141192
Parent terms: is a adenylyltransferase activity
